Organism: Homo sapiens
Source: ChEA3 tissue library, other lower GI
Content: genes co-expressed with the factor in samples of this tissue

Co-expressed genes (300):
EIF1, GPX4, ADRM1, YIPF3, MAP1S, FAU, NAPA, CLPP, SH3BGRL3, SSR4, S100A13, NELFE, ARF5, RNASEK, PLOD3, VPS28, MICOS13, NDUFB7, SSU72, PPDPF, COX5B, HM13, POLR2L, AURKAIP1, GPS1,
RNF181, UQCR11, LMAN2, NDUFA13, CCDC124, NDUFA11, DDRGK1, ARL2, C19orf25, COPE, ELOB, SELENOW, DDT, GSTP1, COX6A1, NOSIP, OTUB1, KDELR1, ROMO1, COX4I1, UBL5, FAM234A, RABAC1, TCF25, NDUFB11,
EDF1, OST4, TMEM219, MED16, SSNA1, RPS15, KRTCAP2, HINT1, NDUFB2, SCAND1, PRPF6, MCRS1, TRAPPC1, CREB3, EIF3G, SF3B4, COX7A2, GNB2, SPSB3, ZNHIT1, TMEM208, FAM32A, PQBP1, FKBP2, TBCB,
IDH3G, CD63, UBA52, LMF2, BTF3, PRR14, MRPS18B, COX8A, MRPL55, BCKDK, GPR137, FIS1, TEX264, ALG3, PRDX5, TECR, ATP6V1F, GFUS, UQCRQ, PHPT1, TIMM17B, METTL26, NUDC, H2AJ, CNPY3,
MIF, NDUFS7, TOMM7, NDUFB8, CHMP2A, RNH1, CIAO2B, UBE2M, TMEM223, NDUFA2, DRAP1, POLR2E, RPL36AL, PSMC5, LAMTOR2, YIPF2, DYNLRB1, ATP5MF, ATP6V0B, MCRIP1, FAM89B, CSTB, PPP1CA, UQCR10, MED25,
TIMM13, RBM42, TRADD, NDUFB10, RPS28, SIL1, CSNK2B, LAMTOR1, TMEM258, PIN1, MAN1B1, PTPA, BAD, PDAP1, GABARAP, CIAO3, NEDD8, VKORC1, MIEN1, CHID1, SHARPIN, COX14, ANAPC11, MRPL52, NAA38,
DYNLL1, CLTA, PSMB7, WDR83OS, MRPL14, SGTA, AP2S1, MRPS12, BCAP31, NME3, NDUFB9, NDUFA6, NKIRAS2, PSMA7, YIF1A, TALDO1, NME2, DPM3, S100A16, RHBDD2, UBXN6, GPR108, MRPL27, NDUFS5, POLD4,
MAP2K7, NDUFAF3, BSG, C12orf57, TXN2, PSMD8, PSME1, ABCB8, RNF167, RPS21, BANF1, APRT, HSPB1, DYRK1B, TSPO, NDUFB4, HSF1, RPP21, RPL36, CDC37, GPX1, NDUFS8, ZNF593, SLC75A1, CUTA,
AGTRAP, POLR2I, MRPL38, TBL3, TMED9, PARK7, COXFA4, TADA3, NDUFA3, DCPS, PSMC3, FAAP20, COPS9, TMEM179B, COA3, MLST8, UBXN1, DPP7, COMMD5, MRPL28, PSMB6, BLOC1S1, RPL18, DDX54, UQCC3,
GUK1, ZMAT5, SURF2, S100A11, SERF2, DDX49, MRPS24, PRKRIP1, STUB1, NMT1, MRPL20, ERP29, HSD17B10, PNKD, MAF1, HIGD2A, RFX1, UXT, NDUFS6, MRPL53, SSR2, ABCF1, COX6C, DPM2, DDA1,
MRPL34, RHOC, NSUN5, RHBDD3, AKT1S1, EMC3, RTL8A, JOSD2, PSMD9, CENPB, PFDN5, RBX1, NBDY, SNRPD3, NDUFA12, ESS2, MRPS21, SELENOH, MRPL57, COX7C, DAD1, TMEM205, C11orf98, SNRNP25, NAGK,
REX1BD, POP7, MRPL24, SLC25A6, EIF4E2, CD99, GPANK1, SAP30BP, G6PC3, ATP5ME, SPCS1, CHLSN, CCS, MESD, RFXANK, PET100, TIMM8B, NDUFS3, GIPC1, MRPL2, ARL8A, TRMT112, RNASEH2C, TOMM6, CCDC12

Transcription factor: RELA (RELA proto-oncogene, NF-kB subunit)
